Organism: Pseudomonas aeruginosa PAO1
Source: Gene Ontology annotations
Aspect: molecular function
Evidence codes: IBA biological aspect of ancestor; IDA direct assay; IEA electronic annotation; ISS sequence or structural similarity

Genes annotated directly (7):
- algD (GDP-mannose 6-dehydrogenase AlgD): enables, IDA PMID:12705829; IEA
- epd (D-erythrose 4-phosphate dehydrogenase): enables, IEA; IBA
- gap: enables, IEA; ISS; IBA
- hpaC (4-hydroxyphenylacetate 3-monooxygenase small subunit): enables, IDA PMID:20000468; IEA
- PA2022 (UDP-glucose 6-dehydrogenase): enables, IEA; ISS
- PA2950 (reductase): enables, IDA PMID:19933806; IBA; IEA
- wbpK (NAD-dependent epimerase/dehydratase): enables, ISS PMID:10627048

Genes annotated directly: enables, IEA (39):
ahpF, argC, asd, cdhA, cysG, dapB, fabG, gpsA, hisD, hprA, icd, ldhA, leuB, mmsB, nuoD, nuoF, PA0743, PA1296, PA1500, PA1572, PA1576, PA2199, PA2212, PA2263, PA3001,
PA3088, PA3116, PA3312, PA3471, PA3505, PA3559, PA3896, PA4149, PA4657, PA5046, pdxA, pdxB, serA, wbpA

Further genes annotated to more specific terms (9):
- fadB
- hom (homoserine dehydrogenase)
- PA1125 (NAD-dependent protein deacylase)
- PA1197 (NAD-dependent protein deacylase)
- PA1628 (3-hydroxyacyl-CoA dehydrogenase)
- PA1737 (3-hydroxyacyl-CoA dehydrogenase)
- PA3590 (3-hydroxyacyl-CoA dehydrogenase)
- PA5188 (3-hydroxyacyl-CoA dehydrogenase)
- wbpB (UDP-N-acetyl-2-amino-2-deoxy-D-glucuronate oxidase)

GO term: NAD binding
Binding to nicotinamide adenine dinucleotide, a coenzyme involved in many redox and biosynthetic reactions; binding may be to either the oxidized form, NAD+, or the reduced form, NADH.
Identifier: GO:0051287
Synonyms: nicotinamide adenine dinucleotide binding
Parent terms: is a adenyl nucleotide binding
Child terms with annotated genes: NAD+ binding (10); NADH binding (1)
